GO term: bile acid transmembrane transporter activity
Species: Homo sapiens
Database: Gene Ontology annotations
Description: Enables the transfer of bile acid from one side of a membrane to the other. Bile acids are any of a group of steroid carboxylic acids occurring in bile, where they are present as the sodium salts of their amides with glycine or taurine.
Identifier: GO:0015125
Parent terms: is a carboxylic acid transmembrane transporter activity; is a lipid transmembrane transporter activity
Child terms with annotated genes: bile acid:sodium symporter activity (5); canalicular bile acid transmembrane transporter activity (1); ABC-type bile acid transporter activity (4)
Aspect: molecular function
Evidence codes: IBA biological aspect of ancestor; IDA direct assay; IEA electronic annotation; IMP mutant phenotype; ISS sequence or structural similarity; TAS traceable author statement

Genes annotated directly (12):
- ABCB11 (ATP binding cassette subfamily B member 11): enables, IMP PMID:20010382; IMP PMID:20398791; IMP PMID:29507376; ISS; 1 more
- AKR1C4 (aldo-keto reductase family 1 member C4): enables, TAS PMID:8172617
- CEACAM1 (CEA cell adhesion molecule 1): enables, ISS
- SLC10A1 (solute carrier family 10 member 1): enables, IDA PMID:22029531; IEA
- SLC51A (solute carrier family 51 member A): contributes to, IDA PMID:41606314; IDA PMID:41606328; IEA
- SLC51B (SLC51 subunit beta): contributes to, IDA PMID:41606314; IDA PMID:41606328; IEA
- SLCO1A2 (solute carrier organic anion transporter family member 1A2): enables, TAS; IBA
- SLCO1B1 (solute carrier organic anion transporter family member 1B1): enables, TAS; IBA
- SLCO1B3 (solute carrier organic anion transporter family member 1B3): enables, TAS; IBA
- SLCO1B3-SLCO1B7 (SLCO1B3-SLCO1B7 readthrough): enables, IBA
- SLCO1B7 (solute carrier organic anion transporter family member 1B7 (putative)): enables, IBA
- SLCO1C1 (solute carrier organic anion transporter family member 1C1): enables, IBA

Further genes annotated to more specific terms (7):
- SLC10A3 (solute carrier family 10 member 3)
- SLC10A5 (solute carrier family 10 member 5)
- SLC10A2 (solute carrier family 10 member 2)
- ABCC4 (ATP binding cassette subfamily C member 4 (PEL blood group))
- ABCC3 (ATP binding cassette subfamily C member 3)
- ABCC11 (ATP binding cassette subfamily C member 11)
- SLC10A6 (solute carrier family 10 member 6)
